Organism: Homo sapiens
Source: miEAA, GO Annotations indirect mature

microRNAs (3):
hsa-miR-140-5p, hsa-miR-145-5p, hsa-miR-181a-5p

microRNA set: benzaldehyde dehydrogenase (NAD+) activity (GO:0018479)
